Gene set: MP:0005297 spina bifida occulta
Species: Mus musculus
Database: Enrichr library MGI Mammalian Phenotype 2017
Set type: genes associated with a phenotype

Genes (13):
Nog THUMPD3-AS1 Traf4 Pdgfc Tgfb2 Lasp1 Trpm6 Pkd1 T Apaf1 Lrp6 Tulp3 Rab23
